Organism: Danio rerio
Source: Gene Ontology annotations
Aspect: biological process
Evidence codes: IEA electronic annotation

Genes annotated directly (1):
- polr2a (RNA polymerase II subunit A): involved in, IEA

GO term: RNA-templated transcription
The synthesis of an RNA transcript from an RNA template.
Identifier: GO:0001172
Synonyms: transcription, RNA-dependent; transcription, RNA-templated
Parent terms: is a RNA biosynthetic process; part of gene expression
